Transcription factor: NKX2-5 (NK2 homeobox 5)
Species: Homo sapiens
Database: ChEA3 tissue library, all tissues
Content: genes co-expressed with the factor in samples of this tissue

Co-expressed genes (300):
MYL7, POPDC2, HSPB7, MYL4, MYH6, MYBPC3, PLN, MYL3, RP11-415I12.2, SCN5A, SMYD1, CSRP3, MYOZ2, UNC45B, CHCHD10, PKP2, LDB3, TNNI3, MYZAP, NEBL, HRC, SYNPO2L, MYOM1, MYH7, FHOD3,
HMX1, TNNT2, ANKRD1, TBX20, FABP3, ADCY5, XIRP1, CASQ2, SNTA1, MYOCD, LRRC10, TNNC1, PALM2AKAP2, POPDC1, RYR2, NPY6RP, TBX5, SORBS2, PRSS42P, TRBV3-1, ACTN2, SLC41A1, TNNI3K, PRSS44P, SLC25A4,
TECRL, SPHKAP, CKMT2, HHATL, HCN4, SLC4A3, FHL2, ADPRHL1, PPP1R12B, MMP15, GJA3, ATP2A2, HAND2, JPH2, RPL27, NMRK2, TBX1, GATA4, NPPA, SMPX, SLC27A6, STYXL2, MRPS12, FOXC1, CTNNA3,
MYOM2, ALPK2, MYO18B, ALPK3, DCXR, B4GALNT3, GYS1, PTP4A3, ZNF703, CACNA1C, MLIP, PDLIM5, SENP3, ZNF503, SRL, MFN2, CHRM2, CDKN2A, NPPB, HSPB3, TSPAN9, SAMD11, ITGB1BP2, NAA10, CORIN,
MYH7B, CSDC2, LRRC61, RBM24, ADCY6, MYLK3, GATA6, CMYA5, HOXD13, PRSS45P, MB, H2AX, TCAP, LIMS2, CRIP2, CDC34, RP11-166B14.1, GOT1, HSPBP1, CDT1, LMOD2, CORO6, RNF207, CDK16, COMTD1,
CCHCR1, TRIP6, SRM, DDX54, LAMA2, ADRA2C, ACO2, RAC3, SLC8A1, ZMYND19, PGM5, HES4, ABLIM1, TMEM250, SH3RF2, FILIP1, TPM1, RRAD, SPEG, MYL9, AC013461.1, PLEKHA7, DNPH1, IRF2BP1, ADCK2,
HOXD11, ADAM11, NKX2-8, OBSCN, PRMT7, PXDNL, SF3A2, PSENEN, RHOQ, CLPP, DES, ISL2, C14orf180, FITM1, KCNIP2, SLC25A10, SMO, NCLN, SVIL, TMEM132E, ITGA7, FBXO40, MAZ, ELP5, UBE2M,
ZNF768, MEA1, TTN, AURKAIP1, S100A1, HSPB8, MRPL12, RBPMS2, TOM1L2, NALF2, TRIM54, KIF1C, GAL, GPD1L, CNN1, SORBS1, CCDC106, INPP5A, WDR18, TMOD1, NKD2, EMC10, CPT1B, KLHL31, CYC1,
ZNF219, DPH2, OGDH, MTUS2, NEXN, PAM, TLX3, SBK2, PDE4DIP, ZNF580, PFKP, PRSS35, CLIC5, ZNF358, FZD9, MTA1, KRABD3, DPY19L2P1, KIF26B, NDUFAF8, MYOM3, MRPS16, IRX4, PNMA6A, GATD3,
STRA13, SLC25A11, BMP10, TNNI1, HADHB, UBE2S, ZNF598, MEF2A, PRPF19, ASB2, CYP2J2, WNK2, PLPP7, SLC25A1, LRP3, PALLD, SGCG, SPOUT1, NKX2-4, ATPAF1, PRKACA, MNX1, CAND2, SPINDOC, LRFN1,
ISYNA1, TRIM63, FBRSL1, CCDC141, INO80E, SIPA1L2, PKN3, SMG5, ECSIT, MXRA7, OBSL1, TMEM201, H1-10, SLC33A2, RASL10B, BMP5, UBL4A, PTH1R, HACD1, GOT2, C19orf47, LRRN4, PACSIN3, ZNF282, PUSL1,
UQCRFS1, SYDE1, STUB1, C1QBP, KCTD17, LAMB2, HOXC4, PTGES2, NRARP, TP53, RBM42, MZT2B, MIF, NPM3, ECI1, XPO4, MBD3, NELFB, TAF10, PERM1, MYBPHL, MYO18A, CPTP, TMEM161A, SYNPO
